Organism: Rattus norvegicus
Source: Gene Ontology annotations
Aspect: biological process
Evidence codes: ISO sequence orthology

Genes annotated directly (2):
- Gja1 (gap junction protein, alpha 1): acts upstream of or within, ISO
- Gja5 (gap junction protein, alpha 5): acts upstream of or within, ISO

GO term: atrial ventricular junction remodeling
The reorganization or renovation of heart tissue that contributes to the maturation of the connection between an atrium and a ventricle.
Identifier: GO:0003294
Synonyms: atrial ventricular junction remodelling; atrioventricular junction remodeling
Parent terms: is a tissue remodeling; part of heart morphogenesis
